GO term: negative regulation of CD4-positive, alpha-beta T cell costimulation
Species: Rattus norvegicus
Database: Gene Ontology annotations
Description: Any process that stops, prevents or reduces the frequency, rate or extent of CD4-positive, alpha-beta T cell costimulation.
Identifier: GO:1900280
Synonyms: down regulation of CD4-positive, alpha beta T cell costimulation; down-regulation of CD4-positive, alpha beta T cell costimulation; downregulation of CD4-positive, alpha beta T cell costimulation; negative regulation of CD4-positive, alpha beta T cell costimulation
Parent terms: is a regulation of CD4-positive, alpha-beta T cell costimulation; is a negative regulation of T cell costimulation
Regulates: negatively regulates CD4-positive, alpha-beta T cell costimulation
Aspect: biological process
Evidence codes: IEA electronic annotation; ISO sequence orthology

Genes annotated directly (1):
- Cd160 (CD160 molecule): involved in, IEA; ISO
